negative regulation of T-helper 2 cell cytokine production
Gallus gallus, Gene Ontology annotations

Any process that stops, prevents or reduces the frequency, rate or extent of T-helper 2 cell cytokine production.

Identifier: GO:2000552
Synonyms: negative regulation of Th2 cell cytokine production
Parent terms: is a negative regulation of T cell cytokine production; is a negative regulation of type 2 immune response; is a regulation of T-helper 2 cell cytokine production
Regulates: negatively regulates T-helper 2 cell cytokine production
Aspect: biological process
Evidence codes: IEA electronic annotation

Genes annotated directly (1):
- TBX21 (T-box transcription factor 21): involved in, IEA
